# Variable charge X/Y family (VCX, VCY)

Organism: Homo sapiens
Source: HGNC gene groups

The VCX/Y genes encode small and highly charged proteins of unknown function. The presence of a putative bipartite nuclear localization signal suggests that VCX/Y members are nuclear proteins.

Members (6):
VCX, VCX3B, VCY, VCX2, VCX3A, VCY1B

Identifier: HGNC group 368
